positive regulation of cap-dependent translational initiation
Mus musculus, Gene Ontology annotations

Any process that activates or increases the frequency, rate or extent of cap-dependent translational initiation.

Identifier: GO:1903676
Synonyms: up regulation of cap-dependent translational initiation; up-regulation of cap-dependent translational initiation; upregulation of cap-dependent translational initiation
Parent terms: is a regulation of cap-dependent translational initiation; is a positive regulation of cytoplasmic translational initiation
Regulates: positively regulates cap-dependent translational initiation
Aspect: biological process
Evidence codes: IEA electronic annotation; ISO sequence orthology; ISS sequence or structural similarity

Genes annotated directly (3):
- Akt2 (Akt serine/threonine kinase 2): involved in, ISS; IEA; ISO
- Nck1 (non-catalytic region of tyrosine kinase adaptor protein 1): involved in, IEA; ISO
- Pkp1 (plakophilin 1): involved in, ISS; IEA; ISO
